Hypertensive heart disease
Homo sapiens, Enrichr library DisGeNET

Set type: genes associated with a disease
Resource: https://www.disgenet.org

Genes (17):
- PPARA (peroxisome proliferator activated receptor alpha)
- MMP9 (matrix metallopeptidase 9)
- ATM (ATM serine/threonine kinase)
- AGTR1 (angiotensin II receptor type 1)
- SLC33A1 (solute carrier family 33 member 1)
- ITGB1BP2 (integrin subunit beta 1 binding protein 2)
- MIR155 (microRNA 155)
- AGT (angiotensinogen)
- TIMP2 (TIMP metallopeptidase inhibitor 2)
- MMP2 (matrix metallopeptidase 2)
- NR3C2 (nuclear receptor subfamily 3 group C member 2)
- CYP11B2 (cytochrome P450 family 11 subfamily B member 2)
- SLC8A1 (solute carrier family 8 member A1)
- PGR-AS1 (PGR antisense RNA 1)
- NPR1 (natriuretic peptide receptor 1)
- CTF1 (cardiotrophin 1)
- ACE (angiotensin I converting enzyme)
